Organism: Homo sapiens
Source: ChEA3 tissue library, cervix
Content: genes co-expressed with the factor in samples of this tissue

Co-expressed genes (300):
NR1H2, MAP1S, DMTN, RAB11B, BTBD2, ELF4, ELK1, SAMD1, ZNF385A, RNF44, LYPD3, RAVER1, AC112497.1, SEMA4B, ZNF865, FKBP8, CPTP, SCAF1, C1QL1, PITPNM3, SF3A2, AC005077.14, ZNF784, PPP6R1, PRR14,
RELA, PRR12, MBD6, RASA3, ZNF768, VPS37C, MED25, TRIM29, TICAM1, ITGA5, ZNF653, MOB2, BCL9L, PIM1, SPATC1L, CHERP, ZNF358, NFKBIL1, CRTC2, RARA, RAB40C, TTC9B, CARM1, ARRDC2, CAMSAP3,
ATN1, TCF3, STX1A, MINK1, PLIN3, ZMIZ2, PPDPF, ZYX, RNF187, B4GALT3, SERPINF2, HSPBP1, TFE3, DOK4, PTPN23, ZNF777, ZNF672, ARAF, ARHGDIA, RP13-128O4.3, RHOC, TRIM26, SCNN1D, EMD, TSC22D4,
STXBP2, IZUMO4, ARL8A, KLF4, FA2H, UBQLN4, MEF2D, RRAS, S1PR4, PLEKHN1, HMGA1, GMEB2, WBP1LP2, SAMD10, HMG20B, SH3GL1, HPCAL1, NLRX1, SH2B2, TNFRSF1A, ZNF579, ZBTB7B, A4GALT, KLF16, FBRS,
LRP5, GRK5, U2AF2, BAG6, RNF208, SLC25A6, EEFSEC, SETD1A, MUC13, TRIP10, FBRSL1, GNMT, WIZ, PCIF1, FOXF2, TWF2, GNA11, DDX54, CDC34, ARF1, PEMT, RTL8A, ZNRF2P1, IL22RA1, RAB35,
RPL18, CTD-2135J3.4, MKNK2, PTBP1, INTS15, SYDE1, VEGFB, GDI1, GARIN5A, EFNA3, SCAMP2, CCDC124, FCHO1, UBL4A, DOT1L, ZNF282, PPAN-P2RY11, R3HDM4, MEN1, DNAAF5, RPS11, CST3, CDC42EP4, LLNLR-304A6.2, SLC2A1,
FSCN1, SNX33, CCDC102A, RAB11FIP5, CTDNEP1, PHETA1, CCDC120, PFKP, ORAI1, TESK1, UBQLN4P1, ANO8, MATK, MISP, ZNF628, ALDOA, SEPTIN9, EEF2, AGAP3, TMEM109, SGTA, PEX14, NIBAN2, MAP2K7, SRP68,
SPINDOC, CSNK1G2, PLPPR2, ZNF524, PCGF2, PRICKLE3, TEAD4, DDA1, SORBS3, ZNF395, PRKAR1B, MEGF6, WBP2, SPACDR, CCDC86, HSPB1, THAP4, JUP, SMG7, SHKBP1, TMUB1, RASGEF1C, FBXL14, AIP, PFN1,
PRKCSH, MCRIP2P1, OTX1, PRPF19, NR2F6, SOX18, PATL1, SAP25, STBD1, TESC, TLE5, WIPI2, MIF, NDRG1, MAP3K10, GORASP1, USF2, PPME1, SSTR5, CSK, GNB2, CAPG, ABTB1, IQSEC2, AGPAT2,
BARX1, CFL1P5, CREB3L3, FURIN, RP11-460E7.8, RP11-565P22.6, GRIN2D, OGFR, EPS8L3, CAPNS1, RAD23A, ATXN2L, DNAAF3, UPF1, EVPLL, NOL3, CDC42EP1, DOHH, HK2, GIT1, S100A16, TMEM92, FOXC1, RP11-540D14.8, TMCC2,
PPP4C, PKN1, ITPKA, RAB5C, LY6K, AMHR2, FLOT2, MEF2B, CDC37, FAAHP1, CDR2L, ZNF296, NACC1, GPX1, KIAA0319, ENO2, TRIM8, FNTB, BORCS8-MEF2B, TMEM164, MESP1, GRK2, FHL3, ZIC2, UNC93B1,
ZNF787, B4GALT2, COPE, RBM42, EPS8L2, SLC41A1, SF3B4, ARID3C, SMARCA4, KRTAP5-1, PFKL, RPL28, GRB7, NOB1, PRRC2A, PLP2, PER1, SRMS, AC126544.4, DDX41, ABHD17C, RTN4RL2, YIPF2, BRPF3, DAXX

Transcription factor: NR1D1 (nuclear receptor subfamily 1 group D member 1)
